# U5 snRNP

Organism: Homo sapiens
Source: Gene Ontology annotations
Aspect: cellular component
Evidence codes: IBA biological aspect of ancestor; IDA direct assay; IEA electronic annotation; ISS sequence or structural similarity; NAS non-traceable author statement; TAS traceable author statement

A ribonucleoprotein complex that contains small nuclear RNA U5, a heptameric ring of Sm proteins, as well as several proteins that are unique to the U5 snRNP, most of which remain associated with the U5 snRNA both while the U5 snRNP is free or assembled into a series of spliceosomal complexes.

Genes annotated directly (16):
- SNRPB (small nuclear ribonucleoprotein polypeptides B and B1): part of, NAS PMID:15564372; NAS PMID:36322420; NAS PMID:38467877; IBA
- SNRNP40 (small nuclear ribonucleoprotein U5 subunit 40): part of, NAS PMID:38467877; TAS PMID:9774689; IEA
- EFTUD2 (elongation factor Tu GTP binding domain containing 2): part of, NAS PMID:36322420; NAS PMID:38467877
- PRPF8 (pre-mRNA processing factor 8): part of, NAS PMID:36322420; NAS PMID:38467877; TAS PMID:9774689; IBA
- SNRPD1 (small nuclear ribonucleoprotein D1 polypeptide): part of, NAS PMID:15564372; NAS PMID:36322420; NAS PMID:38467877; IBA
- TSSC4 (tumor suppressing subtransferable candidate 4): is active in, IDA PMID:35188580 | part of, IBA
- DDX23 (DEAD-box helicase 23): part of, NAS PMID:38467877; IDA PMID:9539711
- SNRPD3 (small nuclear ribonucleoprotein D3 polypeptide): part of, NAS PMID:15564372; NAS PMID:36322420; NAS PMID:38467877; IBA
- SNRPG (small nuclear ribonucleoprotein polypeptide G): part of, NAS PMID:15564372; NAS PMID:36322420; NAS PMID:38467877; IBA
- SNRNP200 (small nuclear ribonucleoprotein U5 subunit 200): part of, NAS PMID:36322420; NAS PMID:38467877; IDA PMID:9539711
- SNRPF (small nuclear ribonucleoprotein polypeptide F): part of, NAS PMID:15564372; NAS PMID:36322420; NAS PMID:38467877
- PRPF6 (pre-mRNA processing factor 6): part of, IDA PMID:10788320; NAS PMID:38467877
- SNRPD2 (small nuclear ribonucleoprotein D2 polypeptide): part of, NAS PMID:15564372; NAS PMID:36322420; NAS PMID:38467877; IBA
- SNRPE (small nuclear ribonucleoprotein polypeptide E): part of, NAS PMID:15564372; NAS PMID:36322420; NAS PMID:38467877; IBA
- CD2BP2 (CD2 cytoplasmic tail binding protein 2): part of, IDA PMID:15840814; NAS PMID:38467877; IEA; IBA
- AAR2 (AAR2 splicing factor): part of, NAS PMID:36322420; ISS; IBA

Genes annotated directly: part of, IBA (5):
- PRPF18 (pre-mRNA processing factor 18)
- SNRPGP15 (small nuclear ribonucleoprotein polypeptide G pseudogene 15)
- SNRPN (small nuclear ribonucleoprotein polypeptide N)
- TXNL4A (thioredoxin like 4A)
- TXNL4B (thioredoxin like 4B)

Genes annotated directly: part of, IEA (10):
Homo sapiens (human) HSALNT0290308, LOC105378690, Homo sapiens (human) HSALNT0001802, Homo sapiens (human) HSALNT0001803, Homo sapiens (human) HSALNT0290310, Homo sapiens (human) ncRNA, Homo sapiens (human) HSALNT0290307, Homo sapiens (human) novel transcript, Homo sapiens (human) HSALNT0290309, Homo sapiens (human) HSALNT0290304

Complexes and other annotated entities (18):
- HSALNT0053313: part of, IEA
- HSALNT0095138: part of, IEA
- HSALNT0291915: part of, IEA
- HSALNT0095137: part of, IEA
- HSALNT0001804: part of, IEA
- HSALNT0043864: part of, IEA
- HSALNT0006116: part of, IEA
- HSALNT0280495: part of, IEA
- HSALNT0053314: part of, IEA
- non-coding RNA: part of, IEA
- HSALNT0291914: part of, IEA
- HSALNT0291917: part of, IEA
- HSALNT0291918: part of, IEA
- novel transcript: part of, IEA
- HSALNT0193961: part of, IEA
- HSALNT0016774: part of, IEA
- HSALNT0018155: part of, IEA
- HSALNT0291916: part of, IEA

Identifier: GO:0005682
Synonyms: snRNP U5
Parent terms: is a spliceosomal snRNP complex
